CNIH4
Homo sapiens, miEAA, NPInter mature

microRNAs (38):
hsa-miR-129-2-3p hsa-miR-130a-3p hsa-miR-130b-3p hsa-miR-139-3p hsa-miR-143-3p hsa-miR-151a-3p hsa-miR-151b hsa-miR-152-3p hsa-miR-182-3p hsa-miR-199a-5p hsa-miR-199b-5p hsa-miR-19b-1-5p hsa-miR-200b-3p hsa-miR-200c-3p hsa-miR-301a-3p hsa-miR-301b-3p hsa-miR-3120-3p hsa-miR-3125 hsa-miR-3145-3p hsa-miR-33a-3p hsa-miR-34a-3p hsa-miR-3529-5p hsa-miR-3666 hsa-miR-375-3p hsa-miR-382-5p
hsa-miR-4263 hsa-miR-429 hsa-miR-4295 hsa-miR-4307 hsa-miR-454-3p hsa-miR-520a-3p hsa-miR-545-3p hsa-miR-548o-3p hsa-miR-548p hsa-miR-584-5p hsa-miR-7-2-3p hsa-miR-708-3p hsa-miR-877-3p
